Organism: Drosophila melanogaster
Source: Gene Ontology annotations
Aspect: molecular function
Evidence codes: IBA biological aspect of ancestor

Genes annotated directly: enables, IBA (12):
- CG10864 (uncharacterized protein)
- CG1688 (uncharacterized protein)
- CG34396 (uncharacterized protein)
- CG42340 (uncharacterized protein)
- CG42594 (uncharacterized protein)
- CG43155 (uncharacterized protein)
- galene (galene)
- Ork1
- sand (sandman)
- SLO2 (slowpoke 2)
- Task6 (TWIK-related acid-sensitive K[+] channel 6)
- Task7 (TWIK-related acid-sensitive K[+] channel 7)

Further genes annotated to more specific terms (1):
Shal

GO term: outward rectifier potassium channel activity
Enables the transmembrane transfer of a potassium ion by an outwardly-rectifying voltage-gated channel. An outwardly rectifying current-voltage relation is one where at any given driving force the outward flow of K+ ions exceeds the inward flow for the opposite driving force.
Identifier: GO:0015271
Parent terms: is a voltage-gated potassium channel activity
Child terms with annotated genes: A-type (transient outward) potassium channel activity (1)
